# GOBP_G_PROTEIN_COUPLED_GLUTAMATE_RECEPTOR_SIGNALING_PATHWAY

Organism: Mus musculus
Source: MSigDB 2026.2.Mm, GO biological process

G protein-coupled glutamate receptor signaling pathway

Members (17):
- Ptger1 (prostaglandin E receptor 1 (subtype EP1))
- Fyn (Fyn proto-oncogene, Src family tyrosine kinase)
- Grm6 (glutamate receptor, metabotropic 6)
- Trpm1 (transient receptor potential cation channel, subfamily M, member 1)
- Grid2ip (glutamate receptor, ionotropic, delta 2 (Grid2) interacting protein 1)
- Grm4 (glutamate receptor, metabotropic 4)
- Gnaq (guanine nucleotide binding protein, alpha q polypeptide)
- Grik3 (glutamate receptor, ionotropic, kainate 3)
- Grm7 (glutamate receptor, metabotropic 7)
- Grm3 (glutamate receptor, metabotropic 3)
- Homer2 (homer scaffolding protein 2)
- Grm5 (glutamate receptor, metabotropic 5)
- Grm1 (glutamate receptor, metabotropic 1)
- Homer1 (homer scaffolding protein 1)
- Grm8 (glutamate receptor, metabotropic 8)
- Homer3 (homer scaffolding protein 3)
- Grm2 (glutamate receptor, metabotropic 2)

Exact source: GO:0007216
